Sulfur oxidoreductases, quinone as acceptor (OXRSQ)
Drosophila melanogaster, FlyBase gene groups

Identifier: FBgg0001703
Parent terms: subgroup of Sulfur group oxidoreductases (OXRS)
Child terms with annotated genes: Dehydroascorbate reductases (DHAR) (4); Sulfide-quinone oxioreductases (SQOR) (1)

Dehydroascorbate reductases (DHAR) (4):
- GstO2 (Glutathione S transferase O2)
- GstO1 (Glutathione S transferase O1)
- GstO3 (Glutathione S transferase O3)
- se (sepia)

Sulfide-quinone oxioreductases (SQOR) (1):
Sqor
